Organism: Homo sapiens
Source: DisGeNET, all sources
Class: Pathologic Function

Score 0.3 or more (3):
EPO, PLAT, SOD2

Score 0.1 to 0.3 (3):
- ATRX (ATRX chromatin remodeler)
- DAXX (death domain associated protein)
- NAA10 (N-alpha-acetyltransferase 10, NatA catalytic subunit)

Disease: Shock, Cardiogenic
UMLS: C0036980
